# LINC02060

Organism: Homo sapiens
Source: Enrichr library lncHUB lncRNA Co-Expression
Set type: genes whose expression correlates most with the named gene across public RNA-seq samples
Resource: https://amp.pharm.mssm.edu/lnchub/

Genes (100):
NKAIN4, DTNA, APBA2, APC, LSAMP, SLC1A3, ADCY2, JAKMIP2, DCLK2, SCHIP1, RAB41, CACNG7, PCDHGA11, CDH20, FAM168A, KCNJ10, MIR9-1HG, CLIP3, PCDHGB5, PCDHGA10, PCDHGA2, RFTN2, RFX4, PCDHGC5, DENND5A,
PCDHGA1, PCDHGB6, NLGN2, PURG, DNAJC18, GFAP, PCDHGA3, JAM2, SYT11, PCDH15, PCDHGB3, GPM6B, SPAG9, PCDHGC4, FMN2, PPP2R2B, BCAN, TMOD2, FEZ1, OLIG1, PCDHGB4, PCDHGA6, QKI, PHYHIPL, TRIM9,
CADM2, OLIG2, AMER2, APC2, KCNN3, CLASP2, LUZP2, MAP2, DISP3, PCDHGB2, TTYH1, PCDHGA12, SCD5, GRIK4, PCDHGA4, CDH10, CASTOR3P, THRA, GPM6A, PCDHGA9, POU3F4, WASF3, PCDHGA5, ATP1B2, PEA15,
NDRG2, PCDHGB7, SALL2, POU3F2, HEPN1, MTSS2, CTNND2, GRIA3, IQCJ-SCHIP1, HEPACAM, CADM4, DSCAM, KIF1B, PCDHGB1, AHCYL1, PCDHGA8, PCDHGA7, NCAM1, ADCYAP1R1, FAM181B, SNN, MLC1, CLIP2, BBS2, NOVA1
